# resistance to chemicals: normal (ketoconazole)

Organism: Candida albicans SC5314
Source: Candida Genome Database phenotype annotations

Genes whose perturbation gives this phenotype (2):
- MDR1 (Mdr1p): null, homozygous diploid, classical genetics PMID:8891134
- NIK1 (Nik1p): null, homozygous diploid, classical genetics PMID:11270409

Parent terms: is a resistance to chemicals: normal
